microRNA set: negative regulation of synaptic transmission (GO:0050805)
Species: Mus musculus
Database: miEAA, GO Annotations indirect mature

microRNAs (29):
mmu-miR-34b-5p mmu-miR-297a-5p mmu-miR-297c-5p mmu-miR-149-5p mmu-miR-324-3p mmu-miR-19b-3p mmu-miR-30e-5p mmu-miR-3470b mmu-miR-301b-3p mmu-miR-466d-5p mmu-miR-129-1-3p mmu-miR-3087-3p mmu-miR-466l-5p mmu-miR-7b-5p mmu-miR-466i-5p mmu-miR-297b-5p mmu-miR-24-3p mmu-miR-340-5p mmu-miR-129-2-3p mmu-miR-541-5p mmu-miR-3471 mmu-miR-190a-5p mmu-miR-9-5p mmu-miR-1896 mmu-miR-425-5p
mmu-miR-223-3p mmu-miR-466k mmu-miR-122-5p mmu-miR-758-3p
